inter-Golgi cisterna vesicle-mediated transport (GO:0048219)
Homo sapiens, miEAA, GO Annotations indirect mature

microRNAs (9):
- hsa-miR-497-3p
- hsa-miR-221-3p
- hsa-miR-4261
- hsa-miR-181a-2-3p
- hsa-miR-3978
- hsa-miR-222-3p
- hsa-miR-98-5p
- hsa-miR-320a-3p
- hsa-miR-610
